Organism: Homo sapiens
Source: Enrichr library CellMarker 2024
Set type: marker genes of a cell type
Resource: http://bio-bigdata.hrbmu.edu.cn/CellMarker/

Genes (11):
DPP4, CD44, PECAM1, THY1, ITGB1, NGFR, NT5E, MCAM, PROM1, CD34, PTPRC

Set: Mesenchymal Stem Cell Umbilical Cord Human
